# mmu-miR-16-1-3p

Organism: Mus musculus
Source: DIANA-TarBase v9

Targets supported by HITS-CLIP (428):
Myl12a Gmfb Arpc1b Aars1 Ift52 Trim14 Ogt Crot Ilkap Huwe1 Calm3 Dync1h1 Nrbp1 Ctsb Btg2 Gak Zbtb44 Cyrib Dyrk2 B4galt1 Dcaf12 Pogz Ubr4 Noa1 Itgav
Psme4 Srrm2 Acadl Vps13a Xiap Raph1 Zfp770 Gm20547 Tdo2 Dmxl2 Txlng Camkk2 Akr1c19 Metap2 Apob Cisd2 Pds5a Brwd1 Hipk3 Echdc1 Nup153 Pard3 Ctsa 2610021A01Rik Agps
Tcf20 Xpo7 Derl2 Arid5b Celf2 Gss Antxr2 H3f3b Ythdf3 Lemd3 Zfc3h1 Fxr1 Msi2 Atrx Slc9a8 Caprin1 Myo7a Cbfb Ugp2 Zc3h14 Stx12 Baz1b Ascc2 Immt Far1
Slc27a2 Rad23b Hspa5 Baz2a Ubr5 Agrn Usf3 Spopl B3gnt2 Cox4i1 Orc5 Abca1 Mbnl1 Aass Dennd10 Dab2ip Hyou1 Zfp626 Palld Wnk1 Rock2 Fgfr2 Psmd2 Pfn1 Gns
Acvr1 Ccnt2 Mocs1 Itsn1 Top2b Eif4a2 Pan3 Ncoa3 Flna Ifngr2 Zcchc2 Cmtr1 Bcl2l11 Sdcbp Tet3 Setd5 Arfgef1 Atp11c Ppip5k2 Ctnnb1 Wls Nup98 Nr3c1 Fem1b Dnaja2
Tlk1 Hdac4 Lyn Cnot3 Aplp2 Ap1b1 Mindy2 Zfp948 Abcf1 Washc5 Abhd14b Mpdu1 Akr1d1 Lhfpl2 Pja2 Erbin Ccr5 Ash1l Bclaf1 Pdp2 Ggcx Tmed9 Dpys Wdfy2 Gckr
Abcg5 Myo1f Selenbp2 Cpsf3 Hbp1 Ipo13 Tmem135 Ppp6r3 Pafah1b1 Pdcd6ip Agfg1 Snd1 Mlxipl Akr1c6 Alcam Chmp4b Ctnnd1 Rhot1 Rsrc2 Tasl Riok3 P4hb Rps6ka3 Ccnt1 Atf2
Utp15 Zzz3 Hmga2 Mmut Acox1 Cul1 Slc38a4 Cyp2d9 Mfn1 Fam76b Stard7 Vtn Srsf1 Btg1 Plcb4 Rxra Vwa8 Rtcb Tcerg1 Anapc1 Marf1 Nbeal1 Med12 Rap2c Stxbp1
Mtdh Usp34 Sfmbt1 Itch Dlgap4 Tnrc6a Cpd Alb Sfpq Igf1 Ctsz Birc6 Helz Sos1 Zfp800 Slc38a2 Pcnx3 B4galt6 Mapre2 Inpp5f Zfp207 Tram1 Ddx5 Atad2b Csnk2a2
Fbxo7 Srgap2 Ipo5 Tm9sf3 Smyd3 Fech Map3k2 Saraf Csnk1g3 N4bp2l1 Nags Selenoo Nptn Eif3f Sdad1 Slc12a6 Atrn Zfp335 Tbc1d9 Ndufa8 Trmt61a Macf1 Larp4b Nrp2 Tab2
Mob4 Chm Rchy1 Dyrk1a Pik3r1 Msh2 Srcap Ckap5 Ldb1 Pcdh7 Arhgef12 Cct7 Nras Ip6k2 Qsox1 Aco1 Daam1 Fgl1 Entpd1 Vps13d Rabep1 Sdha Gstt3 Sall1 Sec31a
Slc6a6 Nr2f6 Arl8b Cdk8 Zfp609 Med20 Lmbrd2 Ank Fbxw11 Gls2 Kmt2c Pip5k1a Lsr Rad21 Ddx3x Creb3l2 Lrat Man2a1 Ttc27 Dicer1 Mrtfb Apaf1 Myo5a Svil Dot1l
Pcx Mospd2 Ccdc142 Rnf213 Sptan1 Pink1 Slc5a3 Kat8 Piezo1 Abcc1 Srr Crip2 Eef1a1 Ttc17 Marchf6 Mapk6 Dhx15 Psmc5 Eea1 Kcnn4 Aebp2 Gusb Fam50a Sbf2 Zscan26
Rab11a Wbp11 Apmap Eif2ak2 Med13 Sult1d1 Uba1 Siglec1 Ncor1 Fyb1 Cxcl12 Ube2e3 Pbx2 Med13l Ndrg2 Kdm5a Dennd6a Tspan18 Dlst Abcb11 Fli1 Tex2 Rapgef5 Stap1 Ehd1
Syncrip Chic2 Cd74 Prkag2 Pcsk6 Stat1 Gatd1 Ube4a Usp24 Erlin1 Klf3 Dnm2 Fnbp1 Dock5 Herc2 Dram2 Atp6ap2 Dock7 Fzd4 Akr1c14 Ndufs1 Sf3b1 Tcf4 Slmap Ank3
Gnaq Fgd4 Fbxo33 Aldh7a1 Etfa Mbnl2 Acat1 Git1 Rab14 Tec Copa Uroc1 Slc23a2 Rbp4 Dcun1d4 Gtf3c2 Hif1a Itih3 Serpinb6a Sik1 Elf1 Egfr Srpra Kat6a Or5m3b
Ivd Pitpna Acad11 Bmpr2 Lsm14a Zfand3 Ppp1r21 Ccnc Mmp19 Stag1 Usp9x Abtb3 Rbm27 Dact1 Mboat7 Gtpbp8 Slc38a9 Tardbp Slc44a1 Phaf1 Pemt Fkbp2 Krt8 Ces1d Pigr
Ufl1 Ddx60 BC005537

Targets supported by qCLASH (1):
Uba6
